Gene set: GOBP_RENAL_RESPONSE_TO_BLOOD_FLOW_INVOLVED_IN_CIRCULATORY_RENIN_ANGIOTENSIN_REGULATION_OF_SYSTEMIC_ARTERIAL_BLOOD_PRESSURE
Species: Homo sapiens
Database: MSigDB 2026.2.Hs, GO biological process
Description: renal response to blood flow involved in circulatory renin-angiotensin regulation of systemic arterial blood pressure
Exact source: GO:0001999

Members (7):
- EDNRB (endothelin receptor type B)
- F2R (coagulation factor II thrombin receptor)
- F2RL1 (F2R like trypsin receptor 1)
- OR51E2 (olfactory receptor family 51 subfamily E member 2)
- PCSK5 (proprotein convertase subtilisin/kexin type 5)
- PDE1C (phosphodiesterase 1C)
- PIEZO2 (piezo type mechanosensitive ion channel component 2)
